Organism: Rattus norvegicus
Source: Gene Ontology annotations
Aspect: molecular function
Evidence codes: IDA direct assay; IEA electronic annotation; ISO sequence orthology

Genes annotated directly (1):
- Capn3 (calpain 3): enables, IDA PMID:19144634; ISO

Genes annotated directly: enables, ISO (4):
- Tcap (titin-cap)
- Obscn (obscurin, cytoskeletal calmodulin and titin-interacting RhoGEF)
- Camk2d (calcium/calmodulin-dependent protein kinase II delta)
- Ankrd2 (ankyrin repeat domain 2)

Genes annotated directly: enables, IEA; ISO (7):
Actn2, Ankrd1, Ankrd23, Calm1, Calm2, Calm3, Trim63

GO term: titin binding
Binding to titin, any of a family of giant proteins found in striated and smooth muscle. In striated muscle, single titin molecules span half the sarcomere, with their N- and C-termini in the Z-disc and M-line, respectively.
Identifier: GO:0031432
Parent terms: is a cytoskeletal protein binding
